Organism: Homo sapiens
Source: Rat Genome Database disease ontology annotations
Evidence codes: EXP inferred from experiment; HEP high-throughput expression pattern; IAGP association of genotype and phenotype; IDA direct assay; IEP expression pattern; IMP mutant phenotype; ISO sequence orthology

Genes annotated directly (163):
- ABCA13: susceptibility, IAGP PMID:27366209
- ACKR1: disease progression, IEP PMID:21105847
- ADAM28: IDA PMID:25620615
- ADGRB1: disease progression, IEP PMID:11172604
- AGAP2-AS1: IEP PMID:28617550
- AICDA: IEP PMID:21538122
- ANGPTL4: EXP from CTD PMID:17130448
- ANXA1: EXP from CTD PMID:19381893
- AQP3: EXP from CTD PMID:21401805
- ARHGAP5: IEP PMID:25961434
- ASXL1: IEP PMID:32317519
- AXL: IEP PMID:19252414
- BAG1: disease progression, IEP PMID:18430249
- BAMBI: IEP PMID:24752577
- BARHL2: IEP PMID:27542258
- BCL2: IEP PMID:18217456
- BIK: IAGP PMID:16865775
- BIRC5: IEP PMID:17877643; IEP PMID:23715752 | disease progression, IEP PMID:17285241
- BRAF: EXP from CTD PMID:29426936
- BRD7: severity, IEP PMID:22008115
- BSG: disease progression, IEP PMID:16004819
- BTK: disease progression, IEP PMID:31200752
- CA9: IEP PMID:17233814
- CASP9: IAGP PMID:17285546
- CAV1: disease progression, IEP PMID:22134245
- CBL: IEP PMID:31611438
- CBLB: IEP PMID:20038312
- CCND2: IEP PMID:19508551
- CCNE1: IEP PMID:16949911
- CCNH: EXP from CTD PMID:30705370
- CCR5: IEP PMID:24301790
- CD274: EXP from CTD PMID:16530813
- CD40: IAGP PMID:21912605
- CD44: IDA PMID:16425351
- CDH1: IEP PMID:17649807; IEP PMID:18097581
- CDKN1A: IEP PMID:15817070; IEP PMID:19628749
- CDKN1B: IEP PMID:12015771; IEP PMID:28601655
- CDKN2A: EXP from CTD PMID:29426936
- CLDN1: EXP from CTD PMID:33665778
- CLPTM1L: IEP PMID:25480402
- CLU: IAGP PMID:22037783
- COMT: IAGP PMID:10755383
- CRP (C-reactive protein): susceptibility, IAGP PMID:24633920
- CSF1R: IEP PMID:14734466
- CTLA4: ISO PMID:10611340
- CTNNA1 (catenin alpha 1): IEP PMID:12047765
- CTNNB1: IEP PMID:17908479
- CXCL12: disease progression, IEP PMID:21633638
- CXCR4: IEP PMID:16000558
- CYCS: IDA PMID:25578497
- DDR1: IEP PMID:31253192 | severity, IEP PMID:27020590
- DDR2: disease progression, IDA PMID:29945346
- DNMT3B: IEP PMID:22919364
- EBAG9: IEP PMID:12054692; IEP PMID:12845666; IEP PMID:17187007
- EGFR: treatment, ISO PMID:19380367
- EHMT2: IEP PMID:24658378; IEP PMID:24805087
- EPHA2: IEP PMID:33833989
- ERBB2: EXP from CTD PMID:21532492; IEP PMID:18097576; IEP PMID:18237248 | disease progression, IEP PMID:21966491
- ERBB3: IEP PMID:17634423; IEP PMID:20604875
- ERBB4: IEP PMID:27444519 | disease progression, IEP PMID:21324275 | severity, IEP PMID:16507107
- FAS: susceptibility, IAGP PMID:18068525
- FGF1: IEP PMID:17242701
- FGFR2: IAGP PMID:20640597
- FLT3: disease progression, ISO PMID:14566827
- FOXA1: IEP PMID:29115441
- FOXP1: EXP from CTD PMID:25485836
- GPX3: IDA PMID:23071548
- GRIK2: EXP from CTD PMID:30705370
- HMGB1: ISO PMID:20616616
- ICAM1: IEP PMID:21590495
- IER2: ISO PMID:22120713
- IL13: IEP PMID:17545514
- IL18: IEP PMID:12902898
- ING4: EXP from CTD PMID:27806345
- IQSEC1: disease progression, IEP PMID:21966491
- ITGB1 (integrin subunit beta 1): IEP PMID:28537888
- KCNJ12: EXP from CTD PMID:34755307
- KDR: treatment, ISO PMID:19380367
- KISS1: EXP from CTD PMID:21383688
- KLF7 (KLF transcription factor 7): EXP from CTD PMID:37734194
- KMT2D (lysine methyltransferase 2D): IEP PMID:30177394
- LAMC2: IEP PMID:23124251
- LRRC59: EXP from CTD PMID:30705370
- MACIR: EXP from CTD PMID:30705370
- MET: EXP from CTD PMID:29426936
- MIR125A: IEP PMID:22322911
- MIR152: IEP PMID:22935141
- MIR155: IEP PMID:26885061; IEP PMID:27856635 | disease progression, IEP PMID:29893326
- MIR187: IEP PMID:27542258
- MIR196A2: IAGP PMID:24328526
- MIR224 (microRNA 224): IEP PMID:25919696
- MIR30A: IEP PMID:23486085
- MIR335: IEP PMID:21822301
- MMP2: IEP PMID:23280016 | disease progression, IEP PMID:23107277
- MMP3: IAGP PMID:15161710
- MMP9: IEP PMID:12487935 | disease progression, IEP PMID:20704821; IEP PMID:23107277
- MSH2: IEP PMID:24459922
- MSLN: EXP from CTD PMID:22644300
- MT1A (metallothionein 1A): EXP from CTD PMID:17418620
- MTA1: IEP PMID:11804687
- MTOR: EXP from CTD PMID:30705370
- MUC1: IEP PMID:10390012; IEP PMID:11295067; IEP PMID:16222735; 1 more
- MUC5AC (mucin 5AC, oligomeric mucus/gel-forming): IEP PMID:16842244
- NCAM1: ISO PMID:10086383
- NME1: IEP PMID:8102131; IEP PMID:8855975; IEP PMID:9036878
- NME2: IEP PMID:8855975
- NOS3: susceptibility, IAGP PMID:17262178
- OGG1: IAGP PMID:18977234
- PAGR1: disease progression, IEP PMID:33833989
- PDGFA: IEP PMID:8619189
- PDGFB: IEP PMID:17674348
- PDPK1: IEP PMID:25064732
- PDPN: IEP PMID:16528371; IEP PMID:18165897
- PEBP1: IEP PMID:16243812; IEP PMID:18191186
- PIK3CA: IEP PMID:25550888
- PIK3CB: IEP PMID:25550888
- PIP5K1A: EXP from CTD PMID:34755307
- POU5F1: IEP PMID:15386301
- PPARG: IEP PMID:20021832
- PREX1: IMP PMID:19305425
- PTEN: IEP PMID:17163422; IEP PMID:17919877
- PTGER2: IEP PMID:19212685
- PTGS2: IAGP PMID:20016751; IEP PMID:18159174; IEP PMID:18353210
- PTK2: IEP PMID:23906871
- PTPN13: IEP PMID:23906871
- RASSF2: EXP from CTD PMID:17013896
- RBM10: IAGP PMID:30405763
- RELA: IEP PMID:17020979
- RET (ret proto-oncogene): IEP PMID:18652760
- RHOA: IEP PMID:12855641; IEP PMID:17597401
- RICTOR: IEP PMID:20978191
- RUNX1: IEP PMID:21636701
- SFN: EXP from CTD PMID:19381893
- SKP2: IEP PMID:16080017
- SLC22A10: EXP from CTD PMID:30705370
- SLC7A5: IEP PMID:21501294 | severity, IEP PMID:25908107
- SMAD4: IEP PMID:11809701
- SMO: IEP PMID:30784110
- SNCG: IEP PMID:15221989
- SOCS2 (suppressor of cytokine signaling 2): IEP PMID:16707422
- SOCS3: IEP PMID:18097573
- SOD2: EXP from CTD PMID:10853026 | disease progression, IEP PMID:20618948
- SOX2: disease progression, IEP PMID:24382260
- SRC: HEP PMID:21282564
- ST14: IEP PMID:19443387
- STAT3: EXP from CTD PMID:21549414
- STK11: IEP PMID:12114407
- TERT: disease progression, IEP PMID:11679180
- TIMP1: IEP PMID:12487935
- TIMP3: IEP PMID:12828172
- TIMP4: IEP PMID:12828172
- TLR4: IEP PMID:23338716
- TP53: IAGP PMID:18230179; IEP PMID:18268397; ISO PMID:18059331
- TP53BP1: EXP from CTD PMID:30705370
- TRMT11: EXP from CTD PMID:30705370
- TSC2 (TSC complex subunit 2): IEP PMID:15951164
- TSHR: EXP from CTD PMID:9062474
- TTR: IEP PMID:21074777
- TYMP: IEP PMID:10685502; IEP PMID:11927969
- VEGFA: IEP PMID:19783962; ISO PMID:17597103
- VEGFC: IEP PMID:15289890; IEP PMID:17034609; IEP PMID:19589137; 2 more | disease progression, IEP PMID:12203051 | exacerbates, IEP PMID:18061373
- VEGFD: IEP PMID:17951197; IEP PMID:19589137
- WRAP53: IEP PMID:24626331; IEP PMID:31281482

Disease: Lymphatic Metastasis
Transfer of a neoplasm from its primary site to lymph nodes or to distant parts of the body by way of the lymphatic system.
Identifier: DOID:9000081
Synonyms: lymphatic metastases
Parent terms: is a lymphatic system disease; is a Neoplasm Metastasis
